apoptotic process
Xenopus laevis, Gene Ontology annotations

A programmed cell death process which begins when a cell receives an internal (e.g. DNA damage) or external signal (e.g. an extracellular death ligand), and proceeds through a series of biochemical events (signaling pathway phase) which trigger an execution phase. The execution phase is the last step of an apoptotic process, and is typically characterized by rounding-up of the cell, retraction of pseudopodes, reduction of cellular volume (pyknosis), chromatin condensation, nuclear fragmentation (karyorrhexis), plasma membrane blebbing and fragmentation of the cell into apoptotic bodies. When the execution phase is completed, the cell has died.

Identifier: GO:0006915
Synonyms: apoptotic cell death; apoptotic programmed cell death; programmed cell death by apoptosis
Parent terms: is a programmed cell death
Child terms with annotated genes: apoptotic mitochondrial changes (4); neuron apoptotic process (1); apoptotic signaling pathway (27); execution phase of apoptosis (6)
Aspect: biological process
Evidence codes: IEA electronic annotation; ISS sequence or structural similarity

Genes annotated directly (2):
- melk.L (maternal embryonic leucine zipper kinase L homeolog): acts upstream of or within, ISS
- stk4.S (serine/threonine kinase 4 S homeolog): acts upstream of or within, ISS

Genes annotated directly: acts upstream of or within, IEA (52):
- dedd2.L (death effector domain containing 2 L homeolog)
- babam2.L (BRISC and BRCA1 A complex member 2 L homeolog)
- cidec.L (cell death inducing DFFA like effector c L homeolog)
- pak5.L (p21 (RAC1) activated kinase 5 L homeolog)
- tp63.S (tumor protein p63 S homeolog)
- cidec.S (cell death inducing DFFA like effector c S homeolog)
- rnf152.L (ring finger protein 152 L homeolog)
- diablo.S (diablo, IAP-binding mitochondrial protein S homeolog)
- ppp1r13b.L (protein phosphatase 1 regulatory subunit 13B L homeolog)
- bcl10.S (BCL10, immune signaling adaptor S homeolog)
- bcl10.L (BCL10, immune signaling adaptor L homeolog)
- cideb.L (cell death inducing DFFA like effector b L homeolog)
- pawr.L (PRKC, apoptosis, WT1, regulator L homeolog)
- diablo.L (diablo, IAP-binding mitochondrial protein L homeolog)
- cul3.L (cullin 3 L homeolog)
- dedd.L (death effector domain containing L homeolog)
- casp8.L (caspase 8 L homeolog)
- sav1.S (salvador family WW domain containing protein 1 S homeolog)
- pidd1.L (p53-induced death domain protein 1 L homeolog)
- cul1.L (cullin 1 L homeolog)
- notch2.S (notch 2 S homeolog)
- cd40.L (CD40 molecule, TNF receptor superfamily member 5 L homeolog)
- cul1.S (cullin 1 S homeolog)
- birc6.S (baculoviral IAP repeat containing 6 S homeolog)
- tnfrsf14.L (TNF receptor superfamily member 14 L homeolog)
- dffb.S (DNA fragmentation factor, 40kDa, beta polypeptide (caspase-activated DNase) S homeolog)
- notch2.L (notch 2 L homeolog)
- tp73.S (tumor protein p73 S homeolog)
- cidea.S (cell death inducing DFFA like effector a S homeolog)
- cideb.S (cell death inducing DFFA like effector b S homeolog)
- pdcd6.L (programmed cell death 6 L homeolog)
- bok.L (BCL2 family apoptosis regulator BOK L homeolog)
- dffa.L (DNA fragmentation factor, 45kDa, alpha polypeptide L homeolog)
- cidea.L (cell death inducing DFFA like effector a L homeolog)
- sav1.L (salvador family WW domain containing protein 1 L homeolog)
- bcl2.L (B-cell CLL/lymphoma 2 L homeolog)
- bcl2l13.L (BCL2-like 13 (apoptosis facilitator) L homeolog)
- tfpt.L (TCF3 (E2A) fusion partner (in childhood Leukemia) L homeolog)
- bcl2.S (B-cell CLL/lymphoma 2 S homeolog)
- cul3.S (cullin 3 S homeolog)
- pawr.S (PRKC, apoptosis, WT1, regulator S homeolog)
- birc6.L (baculoviral IAP repeat containing 6 L homeolog)
- dedd2.S (death effector domain containing 2 S homeolog)
- bmf.S (Bcl2 modifying factor S homeolog)
- bok.S (BCL2 family apoptosis regulator BOK S homeolog)
- tfpt.S (TCF3 (E2A) fusion partner (in childhood Leukemia) S homeolog)
- dedd.S (death effector domain containing S homeolog)
- tp73.L (tumor protein p73 L homeolog)
- fas.L (Fas cell surface death receptor L homeolog)
- apaf1.L (apoptotic peptidase activating factor 1 L homeolog)
- tp63.L (tumor protein p63 L homeolog)
- tp53.L (tumor protein p53 L homeolog)

Further genes annotated to more specific terms (34):
hic1.L, stk11.L, dido1.L, bag6.S, bax.S, crip1.S, crip1.L, casp8ap2.S, coa8.L, bag6.L, aifm3.L, casp8ap2.L, casp7.L, topors.L, dido1.S, casp3.2.S, mllt11.L, bax.L, hic2.L, mllt11.S, gapdh.S, XB22065716.L, faslg.S, rnf41.S, taok1.S,
atg3.S, topors.S, dapk1.S, bid.S, chek2.L, faslg.L, taok1.L, hic2.S, dapk1.L
